Organism: Homo sapiens
Source: Harmonizome dataset GeneRIF Biological Term Annotations
Set type: biological term
Association: gene-biological term associations from literature-supported statements describing functions of genes
Measurement: association by literature curation

Genes (20):
- CCND1 (cyclin D1)
- CDH1 (cadherin 1)
- CDKN2A (cyclin dependent kinase inhibitor 2A)
- DSPP (dentin sialophosphoprotein)
- EGFR (epidermal growth factor receptor)
- F2RL1 (F2R like trypsin receptor 1)
- FLT4 (fms related receptor tyrosine kinase 4)
- GJB2 (gap junction protein beta 2)
- GJB6 (gap junction protein beta 6)
- KLK15 (kallikrein related peptidase 15)
- KRAS (KRas proto-oncogene, GTPase)
- MMP2 (matrix metallopeptidase 2)
- MMP9 (matrix metallopeptidase 9)
- NOX1 (NADPH oxidase 1)
- PRG1 (p53-responsive gene 1)
- RNASE3 (ribonuclease A family member 3)
- SMAD4 (SMAD family member 4)
- SPP1 (secreted phosphoprotein 1)
- TP53 (tumor protein p53)
- TPSAB1 (tryptase alpha/beta 1)

Gene set: margins
